utilization of carbon source: abnormal (L-sorbose)
Candida albicans SC5314, Candida Genome Database phenotype annotations

Parent terms: is a utilization of carbon source: abnormal

Genes whose perturbation gives this phenotype (1):
- BMH1 (14-3-3 family protein): overexpression, heterozygous diploid, classical genetics PMID:15197733
